Factor: HEYL (hes related family bHLH transcription factor with YRPW motif like) (part 2 of 2)
Species: Homo sapiens
Database: GTRD 20.06
Method: at least one ChIP-seq meta-cluster of the factor in the promoter, -1000 to +100 bp from the transcription start site

Bound genes, continued:
LOC124902769, NAPG, AC020910.5, TXNRD1, BRMS1, EMC7, HEATR5A, TRIP10, PDE7A, AC093904.1, AC137630.3, ODR4, MIR4757, DCTN6-DT, BTF3L4, NELFE, ATP8B1, PLEKHM3, CIRBP, TIMELESS, POLR2B, RHOG, PPP4R3A, ABHD11, PPM1K-DT,
ICE1, RBM27, ATF7, MBNL1-AS1, GDF15, BORA, PSMC4, INTS2, RBM12, LSM4, SNHG17, PLPP1, GCDH, ENSG00000274915, DHX38, FAM227B, CHMP2A, GTPBP8, RABAC1, BAIAP2L2, PANK2, AL451042.1, AC067930.1, TPK1, AC126696.1,
AL645939.4, GTF2H4, UFSP1, TTC32, ENSG00000256164, SLC25A53, ACY1, DYNC2LI1, ENSG00000279140, RPS27L, CSRP2, NIPSNAP3A, POLR3K, ZNFX1, METTL4, ZBTB7C, SYVN1, CENPT, CLTA, POM121, RNF187, SLC16A13, PMPCA, CYB5D2, GPN3,
MIR762HG, AC118553.1, MRNIP-DT, GAR1-DT, VSNL1, TMEM68, ITGA2, LY75-CD302, GRK4, ST3GAL3, AL109614.1, ENSG00000215838, UQCRC2, RFC3, AC004241.4, MFSD11, ENSG00000239523, ENSG00000275198, ADIPOR2, JADE1, AC009133.2, NPDC1, AMN, AHI1, LMO4,
DENND2C, BAZ1B, PIP5K1B, M6PR, ENSG00000257800, ANKRD52, GCLC, NAE1, RPA3, HARBI1, RCBTB2, ATP2B1, FUBP3, SRCAP, FOXP1, TESK2, AL121944.1, CLHC1, TKFC, SUPT6H, RND3, MRPS23, AUP1, HPS5, EYA3,
TSTD2, ENSG00000258457, ENSG00000272523, ENSG00000274798, ASNS, SNTB2, DLEU2, PSMD14-DT, NSUN3, AC009403.2, IP6K2, MSX1, EFEMP2, AAGAB, EIF3J, HMGXB3, RPL3, MOK, SHLD3, ENSG00000279673, STX10, TLN1, DDX46, ANKMY1, ANXA4,
CSNK2B, THAP11, SIRAL2, SRRD, RBM3, AC018653.1, RBBP8NL, NECTIN2, SUGCT, ASTE1, NCAPG, RARS2, HAUS5-DT, MCM5, TPD52L2, ABCC5-AS1, EFL1, TBC1D30, AL392046.1, HCFC1, DCP1A, RPL11, ABHD14A, PNRC2, FOXJ3,
EEF1AKMT2, AVL9, RAPGEF3, RANBP1, ENSG00000235354, STAG2, ATG4C, PGBD4, ENSG00000267321, MXD3, ENSG00000268364, ENSG00000277320, ZFAND2A, PCYT1A, METTL21A, PATL1, MIR4638, ANGEL2, EFTUD2, ENSG00000187695, SLC38A9, ENSG00000196605, DARS2, AL023803.3, ENSG00000279840,
GEMIN5, SAMD12, OAZ2, PHYH, ENSG00000111780, RAG1, ENSG00000260526, PRPF38A, STK4-DT, SERPINI1, ARAP1, GEMIN6, ZNF184, MYO9B, ENSG00000246877, EFCAB13, PLAGL2, AEBP2, PTBP1, MAP1LC3B, GATA6-AS1, MLKL, ESYT1, AL355472.2, ENSG00000224157,
EIF2B2, NEMF, TEDC2, ANO6, PDIA4, COMMD6, NTMT1, Z99572.1, TRMT5, MTO1, LTAP1, DYNC2I2, PYGO2, ENSG00000254678, TECPR1, AFF4, NUDT19, HR, TOP2A, ENSG00000260233, MTNAP1, PARP6, USP42, CDC42SE1, FKBP4,
FIP1L1, SPOUT1, JUNB, GALK2, DDX1, ENSG00000203546, PHOX2A, NR4A2, PSME3IP1, TXNL4B, AC074044.1, SCOC, ENSG00000246323, BTC, AC090115.1, CZIB, APH1B, PXMP2, PDCD6, SLC38A2-AS1, SKA2, PLEKHG2, CRYBB2P1, AL031432.3, TMED10,
DENND5B-AS1, UST, PPP4R3B-DT, ENSG00000271741, HEBP1, SENP2, ZNF205, RFC2, ZDHHC13, ZKSCAN8, PEX13, MPZL1, ZBTB26, HMGB2, ADPRM, ZNF395, CMTM8, ZNF780A, THUMPD3, MIR4727, HCP5, ALAD, ATF2, SEMA4B, ENSG00000272556,
PMEL, TAX1BP1-AS1, NUP107, ZNF786, WDR62, NUP98, PSMD4, UBE4B, HMGCS1, C12orf60, GPR19, AC003991.1, SMIM7, OTUB1, ZCCHC17, METTL15, ABHD17B, TXNDC12, CCHCR1, HOXA9, ZNF574, GPT2, EPN1, AOPEP, GLMN,
TRADD, RIPK4, FRMD5, TSACC, ENPP3, STXBP5-AS1, DCTN2, ERG, TBC1D4, UTP25, CCNT2, ARF3, AL138831.2, EPB41L4A, EPHB3, SMARCC2, PTGES3L, ZDHHC7, ANKRD13A, INSR, RPH3AL, PLSCR4, PCAT7, BECN1, LOC105369167,
PCOLCE, PKMYT1, CORO7, GGCX, ADI1, SCARNA17, COASY, FKBP2, ANKLE2, USP24, RSBN1, IL20RA, APP, GABARAP, TAFA2, ZNF169, COG6, DNAJC5, CCZ1P1, RSF1, ZDHHC23, ALKBH1, EMSY-DT, BUD13, C6orf62,
ENSG00000260927, SERINC4, PTK2B, ZNF512, CDS2, ENSG00000268858, NDUFB6, ATXN2L, ENSG00000164053, AC074032.1, AL645941.3, APBB2, AC068724.1, FZD9, CDC50A, AP3M2, CFAP70, ENSG00000259354, VOPP1, CNIH4, MRTO4, RBCK1, DENND4B, ZDHHC4, TLL2,
SECISBP2, CD276, CPNE1, HSPD1, INTS6, SMIM12, SLC25A17, PTPA, EIF3D, TNKS2-DT, BORCS8, HECTD1, ITFG2, RBM19, EFR3B, ZNF440, EIF4A2, JADE2, GLRX5, BAZ2A, AL138831.1, TEF, TMEM179B, SNRPE, PRICKLE3,
EXPH5, PIERCE2, STK40, SRSF4, MIR3678, AL357078.1, SLC9A5, AC008735.2, RETSAT, SLC4A2, CAB39L, WARS2-AS1, AHCYL2, AC005614.1, ENSG00000226853, CAPZA2, IPO13, NUCKS1, DYNLL1, UBE2D3, MPV17, TNPO1, RPL31, USB1, SGK3,
RMND1, ARL1, ADAP1, UGT8, RHBDF1, TMEM123-DT, UBXN1, ENSG00000280161, MTRR, ZBTB7B, CNTRL, NDUFB7, ENSG00000234494, SMIM30, PABPC1L, AC096536.2, DUSP7, VIRMA, VTI1A, COX15, HIST1H3C, TMEM234, PUS7L, DELE1, TIGD1,
MAK16, CNBD2, ENSG00000258325, C12orf43, HMOX2, ZNF862, SARNP, TXN2, CEACAM7, PARL, MGRN1, UGP2, MRPL24, CHMP4A, ZMYM1, REX1BD, MAPK7, PPIEL, NAPRT, PCSK9, HEPH, AC025262.1, PRKRA, GCA, SMARCD2,
GMEB1, RBPMS-AS1, HSCB, SFXN2, PPP1R13L, BNIP3L, ZNF317, SBNO1, CACNB3, MPND, FHDC1, TPRXL, ANO10, DNAJC8, SAMD9, RPL32, ENSG00000255254, MCCC1, LOC101927572, SREK1, IL5, VPS37C, ITPR1, SLC1A1, NIFK-AS1,
RBM4, ATP8A1, RNU6-2, ENSG00000260778, UACA, ST20, SAR1A, TPR, INTS14, JKAMP, UBB, ZNF391, TRMT13, HIRA, CCDC32, ASB1, AL158835.2, STARD4, SUPT3H, TNFRSF10A, LINC03009, ZC3H10, ARL5B, MYO9A, OR11G1P,
ENSG00000233396, AC002470.1, PRKCI, ENSG00000231294, PPM1L, ENSG00000283590, FAM174A, YTHDC2, RAB3IP, SDR16C5, GAD1, POFUT3, KANSL3, FLVCR2, ADAMTS7P4, DHCR7, TMEM167B-DT, EBAG9, ENSG00000258017, DLL1, SLC38A1, ENSG00000266929, VPS54, MAGIX, BRF2,
SETD2, ZNF593, CXXC4, CRNKL1, ENSG00000244036, MIR200C, PHLDA1, KLHL22, FBXO38, RPL19, POLG-DT, ENSG00000279086, OSGEPL1, ENSG00000261431, MAEA, GNAL, CUL3, CCDC47, ARL2, ENSG00000227492, SLC35E3, HSPA1A, TAF1C, ENSG00000228265, ITGB1BP1,
UBE2S, OOEP, LINC00910, SLC35B3, AGBL3, BCDIN3D-AS1, PTEN, VILL, NPM3, MRPL15, EMC10, CANX, NUP93-DT, FAM187A, PAFAH1B2, PSMB4, ERLIN2, LINC01133, WDR87, BCKDHA, TOMM22, THAP2, PARPBP, CEPT1, TRIP11,
HILPDA, EMC1, TM9SF1, MRPS15, TMEM248, DMTF1-AS1, AL353622.2, MLLT3, ENSG00000271002, RPL6, NCOA2, PNISR, LTB4R2, C6orf120, C6orf52, SCAF1, NUFIP2, RPA2, HPCAL1, MIR6853, SLC4A8, TRIM24, NOL12, GTPBP4, CCS,
FLII, RRAGC, AKIRIN2, SMIM20, ENSG00000256643, PEX5, SLC30A5, LINC01970, AARSD1, SPG21, ENSG00000267332, ENSG00000276089, DPM1, EXOC7, ANKS3, MTHFD2L, SAMTOR, REEP5, VGLL3, JMJD6, FBXL5, RHOQ, EPHB4, QTRT1, TIPARP,
CRYBG2, AC026191.1, ARHGAP1, ICMT, BDNF-AS, SIRT2, MTUS1, HM13, HNRNPR, GSTZ1, NAA30, ZNF614, DNAAF11, TXNL1, RDH10-AS1, GGNBP2, TBC1D16, ENSG00000216775, DDHD1, ZKSCAN5, IPO9-AS1, RNPS1, CENPP, ELK4, LEMD2,
ENSG00000257052, PIM1, GUSB, PDLIM7, MRPL1, FPGS, MRPS31, PISD, EXOSC2, ENSG00000226580, NEIL3, AARS2, NGLY1, ZMYM6, TGS1, GPX1, RAB11FIP3, LGR5, PIP4P1, GMCL1, CLCN3, REL, PATL1-DT, TMEM126A, TAS1R1,
COG5, MYL12A, GTSE1, ENSG00000269921, COQ5, RPS29, LIN7C, CCDC159, NRXN3, CCND2, AC092941.2, CNOT2, ENSG00000266969, TSNAX, MARK2, CYB5R4, NUP37, ENSG00000260342, ENSG00000259467, ENSG00000261886, MECOM, RAD1, RBM33-DT, NAGLU, NR4A3,
KCTD21-AS1, TOM1L2, STARD9, PFDN2, S100A6, PPP1R12B, LINC01089, RAB3IP-DT, TST, SLC25A37, NOS3, POLDIP3, FRG1HP, TBC1D15, CCNG1, AC011815.1, DRC3, THSD4, ENSG00000224093, DCAKD, BUD23, RSBN1L, PSMB1, ENSG00000246263, CHM,
FAM174A-DT, TPP2, CLDN7, METTL2A, ZNF446, ADAM10, MRPL20-AS1, CDKL3, SMAP1, LNP1, NSA2, SEC24D, AC233992.3, RSRC1, TMEM184C, ENSG00000269054, PGAP4, MSH3, VGLL4, ENSG00000214900, PDCD11, VPS35, HOXA13, MAPK8IP3, NFATC2IP,
TSN, CFAP210, RNU6-8, WNK1, ANKRD17, LINC-PINT, MYCL, SAMD13, SLC35A3, MIA3, RPS6KB2, ENSG00000258568, ENSG00000245750, PSMD1, ENSG00000145391, KBTBD2, PNPLA8, RALY, FAM13B, TYW5, MCCC2, ZNF148, GTF3C5, ENSG00000282278, TXNIP,
FAM216A, MYO1E, AC027307.1, MIR1915, ACER2, LINC02453, PRMT5, PTPRO, PRR14L, TRAFD1, CCT6A, CCDC77, TMPRSS4, HOXA11-AS, MED30, MIEF2, NUP133, TRIM23, AC020659.2, ANKS1A, P4HB, UBE2W, ZNF585B, ORMDL3, PARP10,
RGS9, CSRP1, TLCD1, BOLA1, SLC39A6, TMEM187, NME2, DPY30, CPAP, ENSG00000248092, SOCS7, TSLIG2, WDR3, CAAP1, SMARCD3, FBRS, EIF3M, KMT2E, SMARCAD1, PTCD2, WDFY2, AL034349.1, HSD17B6, ETV1, NUCB1,
PHAF1, XRN2, PIK3C2A, MORC3, TTC14-DT, IGF2BP3, AURKB, PCYOX1L, SGF29, MAFK, PPME1, AL008635.1, CHMP4C, AC073263.2, DCP2, RPL4, AC024575.1, ENSG00000271727, DPH5-DT, BAG4, GADD45GIP1, PUM3, NMB, FICD, ZNF425,
ROMO1, IMMP2L, MST1, CSTF3, ENSG00000260282, SNORD55, GPATCH11, UQCR11, ENSG00000261884, ADAM15, SEC1P, MTMR14, TRMT2A, ENSG00000219993, ARL5A, ADAM11, PTPN13, ENSG00000181222, WDR73, PPP1R3F, SLC39A7, VAMP7, ATP13A3, ENSG00000272888, RNF31,
ABHD5, AC145285.3, AC110285.6, KCNQ4, LOC124900430, ZNF213-AS1, ZNHIT2, PRR5L, ENSG00000271857, RPL17, SLC25A12, SKP2, CMC2, SPATA2, ZDHHC16, RPAP2, UBQLN4, EIF5A, CCDC142, ERLN, C4orf36, LOC124900339, AAK1, ABRAXAS2, ENSG00000133961,
STX5, CCNDBP1, USP34-DT, ENSG00000260475, ENSG00000271918, DTX4, AC020922.4, CKAP2, SEC61G-DT, RASA1, NIT1, DGKZ, TMED7-TICAM2, PADI4, INAFM1, PLCD1, RNGTT, TCTA, DERA, AFF4-DT, PRDX5, RIN2, ATP8B3, SRP19, TERC,
ENSG00000120709, ENSG00000258048, CDK2, ARMC10, SRGAP3, TANGO6, AC090844.2, IGDCC4, KIFC1, ENSG00000272273, SNORD48, MVB12A, B9D1, RNU6-92P, ENSG00000255045, BZW1, LOC124904890, HPS6, YBX1, AC103952.1, ENSG00000261575, PLD1, GIRGL, E4F1, CTR9,
CCDC124, AAMDC, AC127002.2, MYO18A, AC090360.1, LENG9, TBCCD1, GEMIN2, ZFP1, TMEM164, CCDC146, ENSG00000272195, KLHDC8B, HERPUD2-AS1, OTULIN-DT, RPS23, AP003306.2, ENSG00000158169, FDX2, PRH1-PRR4, RPS10, MIR4512, KLHL32, RAB14, NKAP,
AC017083.1, IPPK, MAN2A2, ZNF501, SQSTM1, CLPTM1, SULT1C2P2, EXTL3, NOL3, PHOSPHO2, BYSL, SLC35C1, SEPTIN7P2, TMEM135, SELENOW, ENSG00000139323, WDR33, GTF3A, PHLDB1, LOC100507053, PEMT, HOXA1, LUC7L3, PRORP, EIF2AK3-DT,
CHMP4B, TRIAP1, NAA25, C3orf52, HPS3, L3HYPDH, CASC11, AC068473.5, MIR191, ERBB2, DDX43, RHOA, ENSG00000168852, GON7, LIN52, CLN3, ENSG00000275359, AGO3, MIR5588, FBXL8, ENSG00000258674, DGKH, PPP1R12C, UBE2G1, ARID4B,
RELL2, LINC01126, GBA1, ATP13A4, MKS1, DLD, FXYD5, NUCLEOLIN, OGA, TAF10, ASIC1, MIR638, DGKG, CCNL2, MLXIPL, ENSG00000233203, PRC1, ENO3, RBPMS, RAB11B, SNX30, OVCA2, BRCA1, MPV17L2, GZF1,
CCAR2, RLF, ARL4A, YPEL5, PRDX1, FGFR1, SIKE1, ARSJ, RHPN1, PPIB, NIPAL3, SNORD27, ENSG00000244560, TBL3, DNAJC24, HSH2D, SATB1, SBDS, PDK2, PIBF1, ENY2, CYP2S1, RPUSD4, UQCC6, TMBIM6,
ALKBH7, HPS4, SLC7A11, UTS2B, B4GALT7, SEMA3C, MAPK1IP1L, METTL25B, DEPDC7, GSR, PPP3CA, ENSG00000273004, LOC124902453, PLBD1, FLVCR1-DT, IFTAP, MED1, MRPL17, FAM221B, ZMAT5, RPS6, CASP6, COX7A2, MED9, SACK1E,
TFB1M, CHTOP, AP5Z1, PITPNC1, SNORD15A, IL17RC, ENSG00000249898, PPARG, SLC4A8-AS1, LCORL, CDK18, TMEM165, ENSG00000279048, LMBR1, PIMREG, PSMD14, ZNF621, ZNF282, ILF3, ATAD3A, CRB3, OSCAR, DKKL1, FOSL1, AC091212.1,
EVA1C, UBP1, ANKRD19P, ENSG00000167807, AHCYL1, FLOT1, PMM1, RRP8, FBXO45, NOL8, CAPG, SUMO1, ASPH, SUGT1, DGUOK, RNU2-63P, KAT7, ABCB7, ODAD1, NKIRAS2, SPATA1, UBR4, VPS28, TOGARAM1, COQ6,
WWC1, RNVU1-19, ISG20L2, FNDC3B, DCAF16, PEX1, DDX23, SYNJ2BP-COX16, SEMA3B, AGPAT5, RHBDD3, AC034102.3, DDX18, CFAP298, SSBP2, VDAC2, SHOX2, NRBF2, RBM8A, ENSG00000251298, LIMA1, HS3ST1, MIR5091, CNOT3, USP37,
MIR3199-2, ENSG00000275693, BCDIN3D, TMEM9, ETFA, CRKL, KIFBP, SCAF11, CDCA2, SRPRB, ZNF557, SLCO5A1, MRPS14, RFC4, LINC00540, OGFOD1, SNAP23, ENSG00000245526, ENSG00000182621, KCTD11, AC023794.6, FASTKD5, PSMB9, ALG2, EFCAB6-DT,
NOL6, ZNF764, PFN1, UBE2D2, EMP2, ZSCAN32, SHISA5, LSR, ZNF319, AL080276.2, OCLN, TOM1, HERPUD2, CPAMD8, TNFRSF10B, SLC25A16, SLC2A8, MFF, SLMAP, CAPZA1, DNM2, DCAF7, MRPL30, ARHGAP11B-DT, TMEM138,
MITD1, TAF2, ZNF641, CCDC163, COX6A1, MFAP3, ENSG00000277460, TTK, NFXL1, RPS15, ING1, DNAJC4, FZD1, ENSG00000282827, CANT1, FBXO34-AS1, CXorf58, LOC93429, PSMD8, WRAP53, PDP1, NCOA7, MYL11, VWDE, ENSG00000268061,
NCOA3, ATG12, CEP128, SNAP29, AL360012.1, TOR2A, SPRY1, SLIRP, ENSG00000224043, ENSG00000257839, TTC28-AS1, PHC3, RNU5D-1, PRKCH, H4C4, POFUT4, PRR14, EIF4H, GSTO1, C10orf143, XYLB, CIAPIN1, KLC2, HCG27, AL357140.2,
MTMR11, RN7SKP134, POLR1E, ENSG00000280607, C6orf141, FTO, ARSK, GRPEL1, SIDT1, RBM26-AS1, MTHFD2, LINC03040, COPG1, RITA1, ABI1, TCP1, TMC5, ZNF771, TRIM29, MOCS2-DT, CDH3, PGAM5, LRRK1, OS9, RPL7L1P8,
AC005280.1, GPN2, RNF139-DT, UBE2G2, AMBRA1, UPF2, AL157813.1, CISH, AC005786.2, XRRA1, SRRM1, RNA5SP351, ATPAF2, YAE1, LMAN2, ENSG00000228015, DBP, MCMBP, ENSG00000267278, PLK2, C1QL4, YWHAH, TDRD3, GIHCG, TC2N,
SUGP2, DARS1-AS1, LIMD1, COQ10A, AC121338.2, CRCP, ZNRF2, PTPRG, ENSG00000272145, RETREG3, UBQLN1-AS1, YBX2, DUSP6, UQCRC1, ENSG00000271991, KBTBD8, B3GNT3, ENSG00000176124, VPS53, KMT5C, ETS2, MKRN2, ZCCHC9, ZNF687-AS1, SPPL2A,
CPSF2, SLBP, AC134349.1, ENSG00000280247, BBIP1, TWF1, L3MBTL4, ATAT1, LDHA, POR, MYC, EDC3, MYORG, FHIP1A, CHURC1-FNTB, AC009961.1, POLG, HIF1AN, CCDC28A, MCUB, TDG, CRELD1, HEATR5B, EIF3B, CAV1,
JPT1, ZNF783, UCHL5, ZBTB4, LZIC, SF3B5, ENSG00000223725, CDK6-AS1, AC027763.2, LINC03015, RPL7A, LINC01562, CHMP2B, CFAP69, TNRC6B, C10orf88, NUMBL, CENPM, KCTD7, GHR, DACT3-AS1, NARS1, NLN, SLC20A1, NOP14,
MRPL50, CALR3, SCAND1, ENSG00000260519, IFT70A, KDM3A, ADCY9, USF3, C6orf132, CCDC167, ZRSR2, AVPI1, ENSG00000251604, RAB5IF, ACHE, SQLE, ENSG00000270604, MIR4754, SLC2A4, PURA, MATN1-AS1, RNH1, MRPL20, SLC26A11, TBC1D14,
CRAT, IP6K1, ADPGK, TMEM87A, ENSG00000241859, B4GALT2, TAF11, PRR13, POLD3, DNMBP, FBXO7, DYRK4, RNU5E-6P, PRH1, ENSG00000270562, ENSG00000116957, ENSG00000187534, ENSG00000227398, GOLGA2, TMEM41A, ENSG00000245468, IFT27, ENSG00000259053, HACD1, DYNLRB1,
DIS3L2, SLC38A6, LYRM2, HNRNPAB, SRPK1, SLTM, RERE, ARPC3, MRPL4, HSPBP1, PSME3, AKR1A1, MAPK8, ENSG00000274760, ZC3H12D, OTX1, CPVL, SAXO2, SFPQ, RARS1, ELP1, NUP54, GPBP1, DERL1, PACC1,
RRAGA, CDC73, PFDN1, STPG1, DCLRE1C, ZFP90, LIN54, ALDH2, CSNK1D, VPS33B, YBX3, DNAJC19, H4C16, CNIH3, PPIH, STN1, AP1G1, GPCPD1, PAQR4, PEX2, AC005785.1, TEX9, ALDOA, DPP8, PTCD1,
NEK11, DOC2A, ENSG00000224467, VPS37A, CYP2R1, LSM8, RNF111, AHSA1, AC098850.2, TMF1, AFG3L2, E2F2, MYCBP, FAM86HP, KGD4, ZCCHC10, CDC14A, PAN3, AQP6, ENSG00000260101, EDRF1, CCDC174, ENSG00000261071, LTA4H, LRRFIP2,
WBP11, SLC12A2, NDUFC1, TSPAN8, RPL35A, STARD10, RRN3, LOC105371430, RAD9A, PNPO, ARFIP2, SNX10-AS1, VTRNA1-2, TRIM15, GPI, WAC, SLC25A42, USP36, PSMD3, ZRANB2, RAB1A, RNMT, POLD2, NR3C2, ENSG00000251131,
RPS3, DNAI4, FOS, RAB30, TRAPPC6A, DDX49, SF3A3, AL161756.1, AL592071.1, MRPL18, ENSG00000275688, FKBPL, ENSG00000280426, TCF3, NUP188, CFAP410, ENSG00000261420, ARHGAP21, ENSG00000166272, MRPL2, SIAH2, CTU1, TRMT61A, RAI14, S100A16,
SNRNP48, SLC52A3, OPA1, ANKRD12, RPS9, RSL1D1, CLASP1, STIM1-AS1, QTRT2, MIR4519, LINC02569, PLCH1, SIK3, MIA2, AC116021.1, RCCD1, CMPK1, ISY1-RAB43, SNORD12C, MARCHF6-DT, SGTB, IFT46, XPC, GATC, ZNF445,
TFG, MICAL3, SIRT4, DNAJB5-DT, ENSG00000233672, PDCD7, ACAD8, TSNAXIP1, H3C9P, MRFAP1L1, LMBRD2, ENSG00000236519, TMEM38B, FADS1, LETMD1, ZNF687, PRMT3, ALDH6A1, TRIM37, SPTLC3, SPTBN4, RPL17-C18orf32, LINC00574, MYO5B, CLDN12,
RDH10, STX6, BMP4, SEC31A, MYNN, TMEM205, GON4L, PSMB3, GTSE1-DT, IDH1, SEC61B, EEF1E1, KPNA2, ZNF271P, YWHAZ, ASCC1, LAMTOR5, TXNL4A, CSTPP1, NRAV, AP2A1, KLRG1, ENSG00000267059, TTC19, RAB5C,
CNPPD1, SYCE2, LINC02985, ENSG00000260018, ENSG00000278334, SERP1, IMPDH2, AC244250.1, CCT8, CASP8AP2, MRS2, PLAA, CCDC28A-AS1, CCR10, HARS1, AHDC1, POP4, BDH2, FBXO34, SLC9A6, ENSG00000268173, ZFP64, IQCB1, ZFAS1, RAD18,
MIR3913-1, BLZF1, STAT6, AC008764.6, ZDHHC17, PANK1, RPL7, GTF2H1, NXPE3, RPL10P15, DHX35, TMEM125, PDCL, ABHD14B, PYURF, LSM5, FEM1A, LTBR, STK10, ALG5, XPO6, TAF6L, DPM3, VPS41, CEP68,
NAMPT, CABIN1, LOC107986277, GSPT1, ATP10B, ENSG00000277602, ENSG00000275559, ITSN1, ATF5, RNU6ATAC, TMA16, ZNF280D, MIF, LOC124902108, MDH1, SLC17A7, GARIN5A, MPI, DGCR8, EME1, BRI3, DPH2, ID2-AS1, TMEM33, DET1,
IFT74-AS1, SLFN5, TWF2, SHARPIN, ZNF594, IL23A, PIGL, NDUFS3, ENSG00000235645, C6orf89, TNFRSF21, LRFN2, CYC1, H4C8, BRMS1L, TMEM109-DT, RB1CC1, DCAF10, GDAP2, H3C4, ILK, RPS19BP1, RAB5B, LINC01342, PARK7,
AC093512.1, ARID1A, AP001160.3, DCTN6, SNORA33, MRPL43, USP35, EBF1, C1GALT1, ADH5, TCERG1, RGMB, UBE2D4, ZNF174, COMMD3, HDAC2, LINC02482, MIA2-AS1, ZBED5, RAB33B, KCTD21, ENSG00000227803, EEF1A1P23, ERCC6, IRF2BPL,
ENSG00000258957, EML6, IFT70B, DDX54, SAV1, MIR93, ADGRG6, STEAP1, NCKAP5L, BTG1, YJU2, CADPS2, SIPA1L1, TLK1, TRIT1, TAF3, ARRDC4, NAIF1, RAB10, AC010271.2, ARRDC2, NME6, ZNF408, MIMS1, ENSG00000249494,
ENSG00000233806, TRIM35, RPL39L, TSLIG3C, FAM76B, EID1, PARP16, ZNF695, XKR9, TMEM177, MIR582, PARP3, CLN6, ABITRAM, TMEM53, ENSG00000260007, KPNB1, ENSG00000277324, POP1, RCE1, ENSG00000260537, C19orf25, LZTS2, ASAH2B, ZNF484,
VPS52, CCT7, SOX9-AS1, RN7SKP193, PRKAR2A-AS1, PLEKHH3, WIPI1, LONP1, PRANCR, SERBP1, TRUB1, MRPS25, GPR3, NSMCE1, ESS2, GGPS1, KCNG3, HDDC2, MEIS1, PMVK, CATSPERD, KMT2B, RANGAP1, BCL2, AP1G2,
MRPL16, GAR1, ITPR1-DT, NUBP2, BHLHE41, DIMT1, CYP26B1, PIH1D2, PPP4R3B, NR1H3, SSR3, PON2, HDAC4-AS1, SNHG5, IFT25, ENSG00000269755, LYPD6, AC108134.2, RPL37A, ZDHHC6, HAS3, NUP62, SLCO5A1-AS1, DMXL1, EMC4,
CNDP2, METTL8, TANK, CA5BP1, ENSG00000252139, ENSG00000272104, PARP9, HILPDA-AS1, STAT3, MIR3912, WDR7, SLC37A4, EFHB, CNGA4, MDH1B, GNG2, SCAP, GAS2L3, BAD, RNF121, ZNF616, ENSG00000279069, ZNF839, AC005921.2, USP39,
TTBK2, APPBP2, SCCPDH, NUTM1, RALGAPA2, SRSF6, RNPEP, RPS6KA5, KCNIP2-AS1, GLYCTK, DUS2, ENSG00000214106, DFFA, POLR3A, ZNF18, RARG, HENMT1, FADS3, MCC, AC106028.2, TIMMDC1, GDPGP1, ENSG00000196951, SPC24, NEAT1,
CYB561D2, ARID5B, LINC01750, ISOC1, HOMER1, CENPQ, ZHX1, LAP3, RBL2, NUCB2, ERCC1, SMU1, LGALS8-AS1, TLE1, STIM2, SNX5, HSPE1-MOB4, GOLGA4, HCG18, FAM222A-AS1, GTF2IRD1P1, WDR26, COMMD10, SPAG5, CAPRIN2,
PPP1R7, METAP1D, DHX34, ENSG00000248101, RC3H2, ZNF546, EXOSC5, RIMOC1, PLEKHB2, KAZALD1, LIMK2, PLOD3, RCAN1, PHRF1, FBXL13, RBIS, MTA2, C19orf53, THEM4, CUTC, GTF2H5, LYSMD3, AC080013.5, C7orf25, TARDBP,
ERCC6L2-AS1, DENND2D, IGFLR1, ZWILCH, NME7, CARNMT1, POMT2, PRKAG1, AOAH, ATL2, ENSG00000213594, SELENOP, ENSG00000236269, ENSG00000254635, ARHGEF1, CTPS1, IDH3A, AC012313.9, SEPTIN9-DT, CCDC30, ATG7, TFIP11-DT, ATF6B, RBBP8, AC245052.1,
WDR37, DOLK, FAN1, GIT2, JAGN1, ENSG00000261832, SNRNP25, ZC2HC1C, ZNF830, SOX2-OT, CDHR3, UBOX5, NEDD9, ENSG00000229666, ADGRE5, SPATA41, CFAP298-TCP10L, DNAJB5, ADPGK-AS1, MFSD1, STK11IP, KCTD9, ANAPC1, RPUSD2, NGRN,
PPP2R1A, TXNDC11, ENSG00000280193, C22orf23, GDAP1, TSEN2, MUC1, KPTN, E2F4, MAP4K2, ISY1, ZC3HAV1L, TLNRD1, IGFL4, ETNK1, RPL10A, FBXO5, UBE2Z, FLCN, ILF3-DT, ATP5MC1, AC005332.4, ADCK5, RPL7L1, SNORD25,
TMEM87B, ENSG00000232298, RAB26, ZNF892, ARPC4-TTLL3, SAP30L, HADH, PEBP1, RPS6KB1, ENSG00000260924, NAA16, MAP2K3, AMACR, ARIH1, C11orf24, MSRB2, MVK, LOC105372710, PIK3R4, JARID2, ZFAND2A-DT, FAM161B, DRC9, SPRING1, PIK3C2B,
TSPYL4, ENSG00000242073, ATP5PO, CBX8, ENSG00000251279, AP1M2, LINC03014, LCN12, ATXN7L1, PWP1, RNF19A, TOB2, AC044849.1, ENSG00000236200, UTP15, NAF1, PRPSAP1, TAB1, DEDD, NHP2, EIF3L, PCK2, ENSG00000255139, AGPAT1, AP3S1,
RAB28, NFIC, RABGAP1L-DT, TIMM22, SOBP, TSR2, TADA3, RPS18, ENSG00000256950, GSTO2, ENSG00000252211, RBM10, ENSG00000237945, YY1AP1, Z95114.4, SNAPC3, LRRC23, TNKS2, NEK4, GOLGA3, FUBP1, ANKRD54, SOS2, TIFA, METTL23,
GDE1, DNAJB2, GDPD1, LSM10, ENSG00000257718, ENC1, HAGH, ENSG00000274605, TTLL11, ENSG00000272801, MAU2, ENSG00000251161, CERT1, MARCHF7, ID2, SERINC5, DPCD, BANP, MCPH1-DT, RLIG1, ALKBH5, ENSG00000245904, S100A4, ROR1, LINC01144,
CHCHD3, SAP18, PAIP2B, MAP3K3, SUPT16H, LOC124904039, TMEM30A-DT, ZNF594-DT, NSMCE1-DT, SETDB2, GNB2, DHFR, YWHAE, MAPK14, SNORA7A, TUBGCP3, KRT8, NPM1, DNAJC9-AS1, SLC60A1, ZBTB17, PRKAB1-AS1, FKBP11, ENSG00000275468, MINDY1,
ATN1, ENO1, KATNIP, ARK2N, NDUFAF1, ENSG00000224032, GSDMD, PARN, SNRPA1, EXOSC1, NPNT, ENSG00000261717, TEX264, AFG2B, SNRNP200, SIVA1, GPR39, MYBPC1, GPHN, HMGCL, SAP30BP-AS1, PPM1D, TSGA10, MPHOSPH8, SIX5,
ADAR, ST3GAL1, AL049780.2, TMEM191A, ENSG00000214439, CCDC12, TTC22, ENSG00000224647, ZHX1-C8orf76, USP2-AS1, STAT1, DNAJA1, CIB1, APMAP, SNORA48, PPP1CB, CA5B, MRPL33, ESYT2, EMC9, SEPTIN1, EXOC2, MPHOSPH10P1, MRPL40, MRPL48,
KDM1B, MBD6, PPP3R1, XPO1, HNRNPUL2, TMEM203, MYOF, SLC25A23, BACC1, NDUFS2, UPF3B, ENSG00000225978, STARD6, AGAP1, SMPDL3A, APH1A, REXO2, EIF4E2, TTC14, SETD9, MFN1, ZBTB1, ATG16L2, NUP35, EEPD1,
LOC105373888, AC092944.1, H2AC21, ENSG00000245322, WDR74, DDB1, RNF167, GFOD2, PSMG4, SNHG21, SPIN1, NUMA1, CSTF2, ENSG00000250770, TTC31, AP001269.4, CEP78, B4GAT1-DT, RSL24D1, RNU4-2, COMMD1, CLDN4, HELB, RPS26, TSNAX-DISC1,
HOXB6, ETFRF1, AC137590.2, CDK16, THAP5, ZNF394, AC008897.2, ABLIM2, MIR3646, ZC3H12A, CIMIP5, TP53, GTF2IP12, MKRN1, HLCS, SLC25A11, KAT6B, SPICE1, SLC19A2, RAPGEF2, SMARCAL1, CACTIN, PRPF31, ACTR1B, KYAT3,
HSDL2, TTC8, ALDH3B1, ENSG00000237021, PPIL4, SRSF11, ANAPC7, MICU1, TTC16, SH3PXD2A-AS1, PTGES2-DT, ZFR2, FN3K, CDC27, CHUK, PRPF6, GLDN, PLXNB1, RCC1, CHD4, ENSG00000263293, NCOR2, FOXRED1, FBXL12, PURB,
LOC105372480, CCDC125, TMEM223, WDPCP, ZNF252P, NAGA, KRT7, FANCE, ST6GAL1, RND1, GLO1, ENSG00000279753, ERCC6L2, ENSG00000281348, RNF145, NFATC4, ANXA2, HMGCR, ENSG00000233483, POU2AF1, DTWD1, USP54, ENSG00000246560, UNG, ENSG00000273961,
SNORA13, ENSG00000257379, DPH5, YARS1, NDFIP2, TMED7, ENSG00000256030, ZNF589, ATP6V1E2, ENSG00000169093
